NCI-H250
Homo sapiens, Harmonizome dataset Sanger Dependency Map Cancer Cell Line Proteomics

cell line derived from Small Cell Lung Carcinoma Tumour (Cell Model Passports, SIDM00721)

Link: https://cellmodelpassports.sanger.ac.uk/passports/SIDM00721
Set type: cell line
Association: gene-cell line associations by differential expression of genes across cell lines
Measurement: protein expression by mass spectrometry

Higher abundance (99):
- ACYP1 (acylphosphatase 1)
- ADI1 (acireductone dioxygenase 1)
- AKAP1 (A-kinase anchoring protein 1)
- ARK2N (arkadia (RNF111) N-terminal like PKA signaling regulator 2N)
- ATP6V0A1 (ATPase H+ transporting V0 subunit a1)
- ATP6V1E1 (ATPase H+ transporting V1 subunit E1)
- ATP6V1H (ATPase H+ transporting V1 subunit H)
- ATRX (ATRX chromatin remodeler)
- AUH (AU RNA binding methylglutaconyl-CoA hydratase)
- BCAT2 (branched chain amino acid transaminase 2)
- BRD7 (bromodomain containing 7)
- CAP1 (cyclase associated actin cytoskeleton regulatory protein 1)
- CBX1 (chromobox 1)
- CC2D1A (coiled-coil and C2 domain containing 1A)
- CCAR2 (cell cycle and apoptosis regulator 2)
- CCNT1 (cyclin T1)
- CEP350 (centrosomal protein 350)
- CHMP1B (charged multivesicular body protein 1B)
- CHMP4B (charged multivesicular body protein 4B)
- CPD (carboxypeptidase D)
- CUEDC2 (CUE domain containing 2)
- DIABLO (diablo IAP-binding mitochondrial protein)
- DLG3 (discs large MAGUK scaffold protein 3)
- DLGAP4 (DLG associated protein 4)
- DTNA (dystrobrevin alpha)
- DUSP23 (dual specificity phosphatase 23)
- EMC6 (ER membrane protein complex subunit 6)
- ENPP4 (ectonucleotide pyrophosphatase/phosphodiesterase 4)
- EPB41L5 (erythrocyte membrane protein band 4.1 like 5)
- FAM186A (family with sequence similarity 186 member A)
- FMR1 (fragile X messenger ribonucleoprotein 1)
- FN3KRP (fructosamine 3 kinase related protein)
- FUNDC2 (FUN14 domain containing 2)
- FXR2 (FMR1 autosomal homolog 2)
- GDI1 (GDP dissociation inhibitor 1)
- GGH (gamma-glutamyl hydrolase)
- GINS1 (GINS complex subunit 1)
- HAGH (hydroxyacylglutathione hydrolase)
- HMGB3 (high mobility group box 3)
- HNRNPH2 (heterogeneous nuclear ribonucleoprotein H2)
- HNRNPUL1 (heterogeneous nuclear ribonucleoprotein U like 1)
- HPCAL4 (hippocalcin like 4)
- HPSE (heparanase)
- HTATSF1 (HIV-1 Tat specific factor 1)
- HUWE1 (HECT, UBA and WWE domain containing E3 ubiquitin protein ligase 1)
- IGFBP2 (insulin like growth factor binding protein 2)
- IMPA2 (inositol monophosphatase 2)
- KIF13B (kinesin family member 13B)
- LIG3 (DNA ligase 3)
- LPGAT1 (lysophosphatidylglycerol acyltransferase 1)
- MACF1 (microtubule actin crosslinking factor 1)
- MECP2 (methyl-CpG binding protein 2)
- MINPP1 (multiple inositol-polyphosphate phosphatase 1)
- MTFR1L (mitochondrial fission regulator 1 like)
- NEDD4L (NEDD4 like E3 ubiquitin protein ligase)
- NPEPPS (aminopeptidase puromycin sensitive)
- OCRL (OCRL inositol polyphosphate-5-phosphatase)
- OR4K3 (olfactory receptor family 4 subfamily K member 3 (gene/pseudogene))
- PABPC3 (poly(A) binding protein cytoplasmic 3)
- PABPC4 (poly(A) binding protein cytoplasmic 4)
- PAFAH1B3 (platelet activating factor acetylhydrolase 1b catalytic subunit 3)
- PAM (peptidylglycine alpha-amidating monooxygenase)
- PDHA1 (pyruvate dehydrogenase E1 subunit alpha 1)
- PLD3 (phospholipase D family member 3)
- PPIE (peptidylprolyl isomerase E)
- PPT1 (palmitoyl-protein thioesterase 1)
- RBM38 (RNA binding motif protein 38)
- RHOT1 (ras homolog family member T1)
- RNMT (RNA guanine-7 methyltransferase)
- RPRD1A (regulation of nuclear pre-mRNA domain containing 1A)
- SCG2 (secretogranin II)
- SCRIB (scribble planar cell polarity protein)
- SEZ6 (seizure related 6 homolog)
- SIPA1L3 (signal induced proliferation associated 1 like 3)
- SMCHD1 (structural maintenance of chromosomes flexible hinge domain containing 1)
- SMS (spermine synthase)
- SNTA1 (syntrophin alpha 1)
- SP4 (Sp4 transcription factor)
- SUGP2 (SURP and G-patch domain containing 2)
- SYT1 (synaptotagmin 1)
- SYT5 (synaptotagmin 5)
- SYTL4 (synaptotagmin like 4)
- TAF15 (TATA-box binding protein associated factor 15)
- TBCB (tubulin folding cofactor B)
- TPD52 (tumor protein D52)
- TRIT1 (tRNA isopentenyltransferase 1)
- TUBB2B (tubulin beta 2B class IIb)
- UBA2 (ubiquitin like modifier activating enzyme 2)
- UBQLN2 (ubiquilin 2)
- UNK (unk zinc finger)
- USP11 (ubiquitin specific peptidase 11)
- VTN (vitronectin)
- WRNIP1 (WRN helicase interacting protein 1)
- XRCC1 (X-ray repair cross complementing 1)
- ZMPSTE24 (zinc metallopeptidase STE24)
- ZMYM3 (zinc finger MYM-type containing 3)
- ZNF292 (zinc finger protein 292)
- ZNF428 (zinc finger protein 428)
- ZNF706 (zinc finger protein 706)

Lower abundance (99):
- ALDH1L2 (aldehyde dehydrogenase 1 family member L2)
- ALG1 (ALG1 chitobiosyldiphosphodolichol beta-mannosyltransferase)
- ARAP1 (ArfGAP with RhoGAP domain, ankyrin repeat and PH domain 1)
- ARHGAP26 (Rho GTPase activating protein 26)
- ARHGEF40 (Rho guanine nucleotide exchange factor 40)
- ATG7 (autophagy related 7)
- BAG2 (BAG cochaperone 2)
- BOLA1 (bolA family member 1)
- BOP1 (BOP1 ribosomal biogenesis factor)
- BYSL (bystin like)
- C20orf204 (chromosome 20 open reading frame 204)
- C5orf15 (chromosome 5 open reading frame 15)
- CAMK1 (calcium/calmodulin dependent protein kinase I)
- CCNY (cyclin Y)
- COL17A1 (collagen type XVII alpha 1 chain)
- CRH (corticotropin releasing hormone)
- DAP3 (death associated protein 3)
- DDX21 (DExD-box helicase 21)
- DDX24 (DEAD-box helicase 24)
- DDX31 (DEAD-box helicase 31)
- DDX47 (DEAD-box helicase 47)
- DDX54 (DEAD-box helicase 54)
- DDX56 (DEAD-box helicase 56)
- DEDD2 (death effector domain containing 2)
- DHFR (dihydrofolate reductase)
- ERAP2 (endoplasmic reticulum aminopeptidase 2)
- ERCC4 (ERCC excision repair 4, endonuclease catalytic subunit)
- ERGIC3 (ERGIC and golgi 3)
- ERN2 (endoplasmic reticulum to nucleus signaling 2)
- ETS1 (ETS proto-oncogene 1, transcription factor)
- FAAH (fatty acid amide hydrolase)
- FBXL18 (F-box and leucine rich repeat protein 18)
- FCGBP (Fc gamma binding protein)
- FCRLA (Fc receptor like A)
- FTSJ3 (FtsJ RNA 2'-O-methyltransferase 3)
- GFAP (glial fibrillary acidic protein)
- GRAMD1C (GRAM domain containing 1C)
- GTPBP4 (GTP binding protein 4)
- HEATR1 (HEAT repeat containing 1)
- IAH1 (isoamyl acetate hydrolyzing esterase 1 (putative))
- IMP3 (IMP U3 small nucleolar ribonucleoprotein 3)
- KIAA1671 (KIAA1671)
- KIF20A (kinesin family member 20A)
- KRT15 (keratin 15)
- LDHB (lactate dehydrogenase B)
- MLST8 (MTOR associated protein MLST8)
- MPHOSPH10 (M-phase phosphoprotein 10)
- MRPL3 (mitochondrial ribosomal protein L3)
- MRPL37 (mitochondrial ribosomal protein L37)
- MZT2A (mitotic spindle organizing protein 2A)
- NAT10 (N-acetyltransferase 10)
- NDE1 (nudE neurodevelopment protein 1)
- NEDE (nephropathy, progressive, with deafness)
- NIFK (nucleolar protein interacting with the FHA domain of MKI67)
- NIP7 (nucleolar pre-rRNA processing protein NIP7)
- NISCH (nischarin)
- NOC2L (NOC2 like nucleolar associated transcriptional repressor)
- NOC3L (NOC3 like DNA replication regulator)
- NOC4L (nucleolar complex associated 4 homolog)
- NOP14 (NOP14 nucleolar protein)
- NOP16 (NOP16 nucleolar protein)
- NOP2 (NOP2 nucleolar protein)
- NVL (nuclear VCP like)
- PAH (phenylalanine hydroxylase)
- PDCD11 (programmed cell death 11)
- PDPR (pyruvate dehydrogenase phosphatase regulatory subunit)
- PES1 (pescadillo ribosomal biogenesis factor 1)
- PHB1 (prohibitin 1)
- PPIC (peptidylprolyl isomerase C)
- RBM34 (RNA binding motif protein 34)
- RCC1 (regulator of chromosome condensation 1)
- REL (REL proto-oncogene, NF-kB subunit)
- RPL7L1 (ribosomal protein L7 like 1)
- RPS19BP1 (ribosomal protein S19 binding protein 1)
- RPUSD3 (RNA pseudouridine synthase D3)
- RRP1 (ribosomal RNA processing 1)
- RRP12 (ribosomal RNA processing 12 homolog)
- RSL1D1 (ribosomal L1 domain containing 1)
- S100A10 (S100 calcium binding protein A10)
- S100A11 (S100 calcium binding protein A11)
- SH3BP1 (SH3 domain binding protein 1)
- SLC44A1 (solute carrier family 44 member 1)
- SNORA49 (small nucleolar RNA, H/ACA box 49)
- SRXN1 (sulfiredoxin 1)
- SUCLG2 (succinate-CoA ligase GDP-forming subunit beta)
- TAPBP (TAP binding protein)
- TECPR1 (tectonin beta-propeller repeat containing 1)
- TFAM (transcription factor A, mitochondrial)
- THNSL1 (threonine synthase like 1)
- TNC (tenascin C)
- TSPYL1 (TSPY like 1)
- UTP14A (UTP14A small subunit processome component)
- UTP3 (UTP3 small subunit processome component)
- VMA21 (vacuolar ATPase assembly factor VMA21)
- WDR55 (WD repeat domain 55)
- YBX3 (Y-box binding protein 3)
- ZBTB7B (zinc finger and BTB domain containing 7B)
- ZFC3H1 (zinc finger C3H1-type containing)
- ZNF146 (zinc finger protein 146)
